# Polyarthritis, Juvenile, Rheumatoid Factor Positive

Organism: Homo sapiens
Source: DisGeNET, curated associations
Class: Disease or Syndrome

Associated genes (131):
- ACP3 (acid phosphatase 3): score 0.30; CTD; 1 papers
- ADCY7 (adenylate cyclase 7): score 0.30; CTD; 1 papers
- ALOX12 (arachidonate 12-lipoxygenase, 12S type): score 0.30; CTD; 1 papers
- AQP9 (aquaporin 9): score 0.30; CTD; 1 papers
- AREG (amphiregulin): score 0.30; CTD; 1 papers
- RERE (arginine-glutamic acid dipeptide repeats): score 0.30; CTD; 1 papers
- BTG1 (BTG anti-proliferation factor 1): score 0.30; CTD; 1 papers
- C8B (complement C8 beta chain): score 0.30; CTD; 1 papers
- CALD1 (caldesmon 1): score 0.30; CTD; 1 papers
- CD8B (CD8 subunit beta): score 0.30; CTD; 1 papers
- CD14 (CD14 molecule): score 0.30; CTD; 1 papers
- CLU (clusterin): score 0.30; CTD; 1 papers
- CREM (cAMP responsive element modulator): score 0.30; CTD; 1 papers
- CTLA4 (cytotoxic T-lymphocyte associated protein 4): score 0.30; CTD; 1 papers
- DAPK1 (death associated protein kinase 1): score 0.30; CTD; 1 papers
- GADD45A (growth arrest and DNA damage inducible alpha): score 0.30; CTD; 1 papers
- DDIT3 (DNA damage inducible transcript 3): score 0.30; CTD; 1 papers
- HBEGF (heparin binding EGF like growth factor): score 0.30; CTD; 1 papers
- DUSP1 (dual specificity phosphatase 1): score 0.30; CTD; 1 papers
- DUSP2 (dual specificity phosphatase 2): score 0.30; CTD; 1 papers
- DUSP4 (dual specificity phosphatase 4): score 0.30; CTD; 1 papers
- EGF (epidermal growth factor): score 0.30; CTD; 1 papers
- EGR1 (early growth response 1): score 0.30; CTD; 1 papers
- ELF2 (E74 like ETS transcription factor 2): score 0.30; CTD; 1 papers
- CTTN (cortactin): score 0.30; CTD; 1 papers
- ETV6 (ETS variant transcription factor 6): score 0.30; CTD; 1 papers
- FCGR1A (Fc gamma receptor Ia): score 0.30; CTD; 1 papers
- FOS (Fos proto-oncogene, AP-1 transcription factor subunit): score 0.30; CTD; 1 papers
- FOSB (FosB proto-oncogene, AP-1 transcription factor subunit): score 0.30; CTD; 1 papers
- FOSL2 (FOS like 2, AP-1 transcription factor subunit): score 0.30; CTD; 1 papers
- GMPR (guanosine monophosphate reductase): score 0.30; CTD; 1 papers
- GNG11 (G protein subunit gamma 11): score 0.30; CTD; 1 papers
- GP1BB (glycoprotein Ib platelet subunit beta): score 0.30; CTD; 1 papers
- CXCL1 (C-X-C motif chemokine ligand 1): score 0.30; CTD; 1 papers
- H2AC8 (H2A clustered histone 8): score 0.30; CTD; 1 papers
- NRG1 (neuregulin 1): score 0.30; CTD; 1 papers
- HSPA6 (heat shock protein family A (Hsp70) member 6): score 0.30; CTD; 1 papers
- IGF1R (insulin like growth factor 1 receptor): score 0.30; CTD; 1 papers
- IL1RN (interleukin 1 receptor antagonist): score 0.30; CTD; 1 papers
- CXCR2 (C-X-C motif chemokine receptor 2): score 0.30; CTD; 1 papers
- ITGA2B (integrin subunit alpha 2b): score 0.30; CTD; 1 papers
- ITGB5 (integrin subunit beta 5): score 0.30; CTD; 1 papers
- JUN (Jun proto-oncogene, AP-1 transcription factor subunit): score 0.30; CTD; 1 papers
- KCNJ15 (potassium inwardly rectifying channel subfamily J member 15): score 0.30; CTD; 1 papers
- KRAS (KRas proto-oncogene, GTPase): score 0.30; CTD; 1 papers
- LPP (LIM domain containing preferred translocation partner in lipoma): score 0.30; CTD; 1 papers
- SMAD3 (SMAD family member 3): score 0.30; CTD; 1 papers
- MAP2 (microtubule associated protein 2): score 0.30; CTD; 1 papers
- MSN (moesin): score 0.30; CTD; 1 papers
- NR4A2 (nuclear receptor subfamily 4 group A member 2): score 0.30; CTD; 1 papers
- OLR1 (oxidized low density lipoprotein receptor 1): score 0.30; CTD; 1 papers
- OSM (oncostatin M): score 0.30; CTD; 1 papers
- PER1 (period circadian regulator 1): score 0.30; CTD; 1 papers
- PGM5 (phosphoglucomutase 5): score 0.30; CTD; 1 papers
- PLAUR (plasminogen activator, urokinase receptor): score 0.30; CTD; 1 papers
- PLOD2 (procollagen-lysine,2-oxoglutarate 5-dioxygenase 2): score 0.30; CTD; 1 papers
- MAPK1 (mitogen-activated protein kinase 1): score 0.30; CTD; 1 papers
- PROS1 (protein S): score 0.30; CTD; 1 papers
- SLC2A3 (solute carrier family 2 member 3): score 0.30; CTD; 1 papers
- SLC11A1 (solute carrier family 11 member 1): score 0.30; CTD; 1 papers
- STAT3 (signal transducer and activator of transcription 3): score 0.30; CTD; 1 papers
- STIM1 (stromal interaction molecule 1): score 0.30; CTD; 1 papers
- TCF7L2 (transcription factor 7 like 2): score 0.30; CTD; 1 papers
- TFDP1 (transcription factor Dp-1): score 0.30; CTD; 1 papers
- TFPI (tissue factor pathway inhibitor): score 0.30; CTD; 1 papers
- THBS1 (thrombospondin 1): score 0.30; CTD; 1 papers
- TNFAIP6 (TNF alpha induced protein 6): score 0.30; CTD; 1 papers
- TUBB2A (tubulin beta 2A class IIa): score 0.30; CTD; 1 papers
- UBE2E1 (ubiquitin conjugating enzyme E2 E1): score 0.30; CTD; 1 papers
- RNF103 (ring finger protein 103): score 0.30; CTD; 1 papers
- CXCR4 (C-X-C motif chemokine receptor 4): score 0.30; CTD; 2 papers
- NR4A3 (nuclear receptor subfamily 4 group A member 3): score 0.30; CTD; 1 papers
- DYSF (dysferlin): score 0.30; CTD; 1 papers
- H2BC8 (H2B clustered histone 8): score 0.30; CTD; 1 papers
- MAD1L1 (mitotic arrest deficient 1 like 1): score 0.30; CTD; 1 papers
- TNFRSF10C (TNF receptor superfamily member 10c): score 0.30; CTD; 1 papers
- CD83 (CD83 molecule): score 0.30; CTD; 1 papers
- KLF4 (KLF transcription factor 4): score 0.30; CTD; 1 papers
- B4GALT5 (beta-1,4-galactosyltransferase 5): score 0.30; CTD; 1 papers
- PCYT1B (phosphate cytidylyltransferase 1B, choline): score 0.30; CTD; 1 papers
- UBE3C (ubiquitin protein ligase E3C): score 0.30; CTD; 1 papers
- MTSS1 (MTSS I-BAR domain containing 1): score 0.30; CTD; 1 papers
- FCHSD2 (FCH and double SH3 domains 2): score 0.30; CTD; 1 papers
- RHOBTB1 (Rho related BTB domain containing 1): score 0.30; CTD; 1 papers
- PLK2 (polo like kinase 2): score 0.30; CTD; 1 papers
- WASF3 (WASP family member 3): score 0.30; CTD; 1 papers
- FAXDC2 (fatty acid hydroxylase domain containing 2): score 0.30; CTD; 1 papers
- BTG3 (BTG anti-proliferation factor 3): score 0.30; CTD; 1 papers
- PACSIN2 (protein kinase C and casein kinase substrate in neurons 2): score 0.30; CTD; 1 papers
- R3HDM2 (R3H domain containing 2): score 0.30; CTD; 1 papers
- TNIK (TRAF2 and NCK interacting kinase): score 0.30; CTD; 1 papers
- BLTP3B (bridge-like lipid transfer protein family member 3B): score 0.30; CTD; 1 papers
- AVL9 (AVL9 cell migration associated): score 0.30; CTD; 1 papers
- TTLL5 (tubulin tyrosine ligase like 5): score 0.30; CTD; 1 papers
- STAB1 (stabilin 1): score 0.30; CTD; 1 papers
- KAT6B (lysine acetyltransferase 6B): score 0.30; CTD; 1 papers
- MAFF (MAF bZIP transcription factor F): score 0.30; CTD; 1 papers
- TNFAIP8 (TNF alpha induced protein 8): score 0.30; CTD; 1 papers
- SIPA1L1 (signal induced proliferation associated 1 like 1): score 0.30; CTD; 1 papers
- FOXP1 (forkhead box P1): score 0.30; CTD; 1 papers
- ASAP1 (ArfGAP with SH3 domain, ankyrin repeat and PH domain 1): score 0.30; CTD; 1 papers
- MEX3C (mex-3 RNA binding family member C): score 0.30; CTD; 1 papers
- MS4A4A (membrane spanning 4-domains A4A): score 0.30; CTD; 1 papers
- WWOX (WW domain containing oxidoreductase): score 0.30; CTD; 1 papers
- RBM47 (RNA binding motif protein 47): score 0.30; CTD; 1 papers
- FAM20A (FAM20A golgi associated secretory pathway pseudokinase): score 0.30; CTD; 1 papers
- ETNK1 (ethanolamine kinase 1): score 0.30; CTD; 1 papers
- ZFAND3 (zinc finger AN1-type containing 3): score 0.30; CTD; 1 papers
- HERPUD2 (HERPUD family member 2): score 0.30; CTD; 1 papers
- NDEL1 (nudE neurodevelopment protein 1 like 1): score 0.30; CTD; 1 papers
- SH3BGRL2 (SH3 domain binding glutamate rich protein like 2): score 0.30; CTD; 1 papers
- AKAP19 (A-kinase anchoring protein 19): score 0.30; CTD; 1 papers
- MAML2 (mastermind like transcriptional coactivator 2): score 0.30; CTD; 1 papers
- ACRBP (acrosin binding protein): score 0.30; CTD; 1 papers
- AOPEP (aminopeptidase O (putative)): score 0.30; CTD; 1 papers
- MIR22HG (MIR22 host gene): score 0.30; CTD; 1 papers
- SLC22A16 (solute carrier family 22 member 16): score 0.30; CTD; 1 papers
- ANKRD9 (ankyrin repeat domain 9): score 0.30; CTD; 1 papers
- BEND2 (BEN domain containing 2): score 0.30; CTD; 1 papers
- CMTM2 (CKLF like MARVEL transmembrane domain containing 2): score 0.30; CTD; 1 papers
- SIK1 (salt inducible kinase 1): score 0.30; CTD; 1 papers
- RASGEF1B (RasGEF domain family member 1B): score 0.30; CTD; 1 papers
- CAMSAP1 (calmodulin regulated spectrin associated protein 1): score 0.30; CTD; 1 papers
- ZFC3H1 (zinc finger C3H1-type containing): score 0.30; CTD; 1 papers
- APOBEC3A (apolipoprotein B mRNA editing enzyme catalytic subunit 3A): score 0.30; CTD; 1 papers
- C9orf72 (C9orf72-SMCR8 complex subunit): score 0.30; CTD; 1 papers
- JMJD1C (jumonji domain containing 1C): score 0.30; CTD; 1 papers
- NEAT1 (nuclear paraspeckle assembly transcript 1): score 0.30; CTD; 1 papers
- TREML1 (triggering receptor expressed on myeloid cells like 1): score 0.30; CTD; 1 papers
- LILRA5 (leukocyte immunoglobulin like receptor A5): score 0.30; CTD; 1 papers
- MYZAP (myocardial zonula adherens protein): score 0.30; CTD; 1 papers

UMLS: C4704862
